cellular response to nitric oxide
Pseudomonas aeruginosa PAO1, Gene Ontology annotations

Any process that results in a change in state or activity of a cell (in terms of movement, secretion, enzyme production, gene expression, etc.) as a result of a nitric oxide stimulus.

Identifier: GO:0071732
Parent terms: is a response to nitric oxide; is a cellular response to oxygen-containing compound; is a cellular response to reactive nitrogen species
Aspect: biological process
Evidence codes: IEA electronic annotation; IMP mutant phenotype

Genes annotated directly (5):
- morA (motility regulator): involved in, IEA
- mucR (signaling protein): involved in, IMP PMID:23729646; IEA
- PA0285 (hypothetical protein): involved in, IEA
- PA0575 (hypothetical protein): involved in, IEA
- PA3311 (signaling protein): involved in, IMP PMID:23729646; IEA
